# Cell Cycle Dysregulation in Mantle Cell Lymphoma

Organism: Homo sapiens
Source: Enrichr library Elsevier Pathway Collection
Set type: genes taking part in a curated pathway
Resource: http://www.transgene.ru/disease-pathways/

Genes (26):
- MIR29A (microRNA 29a)
- CCND3 (cyclin D3)
- ATM (ATM serine/threonine kinase)
- AKT1 (AKT serine/threonine kinase 1)
- HIC1 (HIC ZBTB transcriptional repressor 1)
- CHEK2 (checkpoint kinase 2)
- MDM2 (MDM2 proto-oncogene)
- CCND1 (cyclin D1)
- RB1 (RB transcriptional corepressor 1)
- TP53 (tumor protein p53)
- CDKN2C (cyclin dependent kinase inhibitor 2C)
- CDK6 (cyclin dependent kinase 6)
- CDK2 (cyclin dependent kinase 2)
- CCND2 (cyclin D2)
- CCNA2 (cyclin A2)
- CDKN2A (cyclin dependent kinase inhibitor 2A)
- CCNE1 (cyclin E1)
- GSK3B (glycogen synthase kinase 3 beta)
- ATR (ATR checkpoint kinase)
- CDKN1B (cyclin dependent kinase inhibitor 1B)
- CCNE2 (cyclin E2)
- SIRT1 (sirtuin 1)
- CDK4 (cyclin dependent kinase 4)
- CHEK1 (checkpoint kinase 1)
- BMI1 (BMI1 proto-oncogene, polycomb ring finger)
- PIM1 (Pim-1 proto-oncogene, serine/threonine kinase)
